Organism: Homo sapiens
Source: ChEA3 tissue library, pancreas
Content: genes co-expressed with the factor in samples of this tissue

Co-expressed genes (300):
LLNLR-304A6.2, TMSB4XP3, GSC2, RP11-496I2.8, AC091180.1, RP1-302G2.5, RP11-145E5.5, NACC2, DCAF13P2, RP11-782E2.2, ESX1, DLX2, PRR35, RP11-576N17.2, EPB41L2, RASSF8, RP11-316M21.9, IFNL2, GBX2, CTD-2183H9.7, RP1-85D24.1, RP11-381E24.4, RPSAP65, SPMIP11, CRYAA,
GNG13, IFNL3, RAB28P3, OR1F1, CRIM1, ZBTB5, ACTR2, RP11-691F15.1, CTB-14A14.1, AC092384.1, TEX15, SEC13P1, RP11-453E17.4, RET, DDX43, MLNR, FSCN1, CYP4F22, BNIP3P39, HAPLN3, DPY19L2P5, HMGA1P7, SUPT5H, RP11-856M7.8, ZIC2,
FOXO1B, PITX3, RP13-685P2.7, TMEM26, SNRPFP2, RP11-50B3.1, LA16C-17H1.3, PDGFB, AFAP1, RP5-1077B9.5, LA16C-349E11.1, CA8, KIF25, H3P4, AF146191.8, SLC25A1P3, RP11-126O22.1, KPNB1, SLC10A4, LRFN1, RRN3, CTC-830E23.1, CSH2, ARHGAP29, IFNL1,
RP11-250H24.2, MTND3P22, ETV5, CDC7, RP11-66N11.6, IPO7, KHSRPP1, UTP20, RP11-82K18.2, PRKDC, AC009963.4, AC010970.2, FAM43B, RBM24, VAX1, LRPPRC, RP11-815J4.6, TBX1, BNIP3P11, EIF4EBP2P1, ATL2, HMX3, RP11-243J16.8, AKT2, NSUN2,
HOXC10, LRRC37A12P, COL11A1, RP11-291C6.1, KCNQ5, MTND2P30, RP3-382I10.2, PERP, ZNHIT6, LRRC8C, AC013461.1, GRK1, RP11-237P21.1, CHORDC1, BIRC2, CCP110, RP11-295D4.7, RP11-648M2.1, CTD-3244O18.5, RP11-255H23.5, C12orf56, SLC4A7, WDR75, TRIO, XPO1,
HTR1B, RP11-562I5.2, CCT6A, COL5A2, RP11-302K17.4, RPS12P31, FBXW11P1, CTC-370J7.1, PDS5A, RP11-561N12.5, HMX2, AMMECR1L, FKBP1A, RP11-126O22.3, HNRNPU, AL450992.6, ZIC5, HNRNPA2B1, RP11-121C6.4, PRAME, RP3-468K18.6, SLC29A1, SPEM2, RPL9P5, CBL,
RPL7P3, HIGD1AP18, ZNF860, CACHD1, NUFIP2, SNX18P2, OSGIN2, AC069282.6, RP11-360O19.1, CH507-152C13.3, CTB-78O21.1, RP11-1094M14.1, QRFP, RP11-55J15.2, RP11-496I2.7, TBC1D8, OOSP1P2, TAF2, SPRED2, POLR1E, FBXO17, BFAR, RP11-290L1.6, CU104787.1, MED29,
RNF152P1, PLEKHG2, AC108059.2, RP11-494O16.3, SPDL1, HOXC12, TIMM50, ALKBH8, NBPF8, CEND1, ECT2, TUBB8P2, RP11-712L6.8, TSSK5P, HORMAD1, CENPI, AC026954.6, TMEM278, CHD5, SEPTIN10, RP13-228J13.9, RP11-562I5.1, INTS8, ARL13B, EIF4G1,
RP11-197B12.1, FXR1, OSTCP1, INTS2, RP11-241K18.2, GOLGA8H, SBK3, HEATR1, ZNF449, SRSF1, RP11-126O22.10, RP11-126O22.2, ARL6IP1, ANLN, NUCLEOLIN, CTD-2008P7.5, NXN, PTPN14, TPX2, OSR2, NIPA1, DCAF17, BARX1, FGF2, RP11-466G12.2,
PRRT4, ZNF299P, IMMT, AC090958.5, PAF1, SAMD4B, SFXN1, EFCAB9, RP11-23J9.7, RP11-126O22.8, RP11-811I15.1, ARL13A, CTD-2006C1.10, NUP98, DDX21, CABYR, LA16C-4G1.4, FBXO10, UBFD1, AVPR2, PABIR2, SLC35F2, RP11-375N9.2, KCTD1, NETO2,
BASP1, B4GALNT1, HOXC11, EOMES, TSR1, RRS1, FAF2, POLR2A, NLRP14, WBP1L, GSPT1, RP3-450M14.1, RP11-565H13.3, ALKAL1, MSH2, SNX18P7, RSL1D1, TOPBP1, NFIX, MRPS18BP2, SPEM1, TMEM123, ZNF436, U2AF2, TM9SF4,
CTC-756D1.1, HLTF, CTD-2008P7.6, ANAPC1, RANP4, AP2B1, RP11-108F13.2, RP11-242D8.2, VIT, RP11-428O23.1, HNRNPH1, OTUD6B, NEMP1, RP11-385M4.2, EIF4EBP1P1, NUP153, RP11-266L9.6, WDCP, MSH6, SKIDA1, HS3ST6, EIF4G2, RP11-723O4.3, TNNT1, H2AB2

Transcription factor: ASCL3 (achaete-scute family bHLH transcription factor 3)
